Histiocytoid hemangioma
Homo sapiens, Enrichr library DisGeNET

Set type: genes associated with a disease
Resource: https://www.disgenet.org

Genes (9):
SERPINE1, FOS, LMNA, FOSB, PTEN, LGALS9, IDH1, IDH2, ZFP36
